Organism: Homo sapiens
Source: Gene Ontology annotations
Aspect: biological process
Evidence codes: IEA electronic annotation; IMP mutant phenotype; ISS sequence or structural similarity

Genes annotated directly (3):
- DCHS1 (dachsous cadherin-related 1): involved in, IMP PMID:26258302
- NOTCH1 (notch receptor 1): involved in, ISS; IEA
- SNAI2 (snail family transcriptional repressor 2): involved in, ISS (occurs in atrioventricular canal); IEA

GO term: cell migration involved in endocardial cushion formation
The orderly movement of a cell from one site to another that will contribute to the formation of an endocardial cushion. The endocardial cushion is a specialized region of mesenchymal cells that will give rise to the heart septa and valves.
Identifier: GO:0003273
Parent terms: is a cell migration involved in heart development; part of endocardial cushion formation
